Organism: Mus musculus
Source: MouseCyc, ConsensusPathDB

Genes (6):
- Aldh18a1 (aldehyde dehydrogenase 18 family, member A1)
- ENSMUSG00000108799
- Glud1 (glutamate dehydrogenase 1)
- Pycr1 (pyrroline-5-carboxylate reductase 1)
- Pycr2 (pyrroline-5-carboxylate reductase family, member 2)
- Pycr3 (pyrroline-5-carboxylate reductase 3)

Pathway: proline biosynthesis II
